Organism: Mus musculus
Source: Mouse Genome Informatics, Mammalian Phenotype annotations of single-gene genotypes

Genes whose perturbation gives this phenotype (2):
- Fgf10 (fibroblast growth factor 10): Fgf10<Mhdaaey17>/Fgf10<+> PMID:19407009
- Ctnnb1 (catenin beta 1): Ctnnb1<tm1(Nfkbia)Rsu>/Ctnnb1<+> PMID:11585809

Phenotype: Harderian gland atrophy
acquired diminution of the size of the sebaceous gland that is located behind the eyeball and excretes fluid that facilitates movement of the nictitating membrane, associated with wasting as from death and reabsorption of cells, diminished cellular proliferation, decreased cellular volume, pressure, ischemia, malnutrition, reduced function or malfunction, or hormonal changes
Identifier: MP:0013445
Synonyms: atrophic Harderian gland
Parent terms: is a small Harderian gland
